Set: hypotrichosis 13(DOID:0110710)
Species: Caenorhabditis elegans
Database: WormEnrichr library Human Diseases from WormBase 2018
Set type: genes linked to a human disease

Genes (10):
- ifa-1 (Intermediate filament protein A;Intermediate filament protein ifa-1)
- ifa-3 (Intermediate filament protein ifa-3)
- ifa-4 (Intermediate filament protein ifa-4)
- ifb-1 (Intermediate filament protein ifb-1)
- ifb-2 (Intermediate filament protein ifb-2)
- ifc-1 (Intermediate filament protein ifc-1)
- ifc-2 (IF rod domain-containing protein;Intermediate Filament, C;Intermediate filament protein ifc-2)
- ifd-1 (Intermediate filament protein ifd-1)
- ifd-2 (Intermediate filament protein ifd-2)
- mua-6 (Intermediate filament protein ifa-2)
